Gene list: PMC3461933 F1
Species: Homo sapiens
Database: Enrichr library PFOCR Pathways 2023
Study: PMC3461933
Set type: genes read from a pathway figure of a published paper
Resource: https://pfocr.wikipathways.org/

Genes (9):
- SOX2 (SRY-box transcription factor 2)
- ID3 (inhibitor of DNA binding 3)
- EGF (epidermal growth factor)
- LIF (LIF interleukin 6 family cytokine)
- PDGFB (platelet derived growth factor subunit B)
- ID1 (inhibitor of DNA binding 1)
- EGFR (epidermal growth factor receptor)
- SOX4 (SRY-box transcription factor 4)
- NFKBIA (NFKB inhibitor alpha)
